# gastric diffuse adenocarcinoma

Organism: Rattus norvegicus
Source: Alliance of Genome Resources disease annotations
Evidence codes: IEA electronic annotation

A gastric adenocarcinoma that is characterized by the presence of a diffuse infiltrate, composed of individual adenocarcinoma cells or groups of adenocarcinoma cells in a fibrous or mucoid stroma.

Associated genes (6):
- Cdh1 (cadherin 1): implicated via orthology, IEA based on CDH1 (Hsa)
- Itgb1 (integrin subunit beta 1): implicated via orthology, IEA based on mys (Dme)
- Itgb2 (integrin subunit beta 2): implicated via orthology, IEA based on mys (Dme)
- Itgb3 (integrin subunit beta 3): implicated via orthology, IEA based on mys (Dme)
- Itgb6 (integrin subunit beta 6): implicated via orthology, IEA based on mys (Dme)
- Itgb7 (integrin subunit beta 7): implicated via orthology, IEA based on mys (Dme)

Identifier: DOID:6217
Synonyms: adenocarcinoma of linitis plastica type; diffuse type adenocarcinoma; diffuse type carcinoma
Parent terms: is a gastric adenocarcinoma
